Structure: I3 neuron
Species: Caenorhabditis elegans
Database: Alliance of Genome Resources curated wild-type expression
Description: Neuron class of one pharyngeal interneuron, anterior sensory.
Identifier: WBbt:0004742
Parent terms: is a pharyngeal interneuron; part of metacorpus

Genes expressed here (35):
- inx-9 (Innexin): (Nematoda Life Stage, in situ reporter) PMID:19621339
- gpa-1 (Guanine nucleotide-binding protein alpha-1 subunit): (Nematoda Life Stage, in situ reporter) PMID:33378642
- tba-2 (Tubulin alpha-2 chain): (Nematoda Life Stage, in situ reporter) PMID:8263934
- ceh-41 (Homeobox domain-containing protein): (L4 larva Ce, in situ reporter) PMID:32814896
- ceh-100 (Homeobox domain-containing protein): (L4 larva Ce, expression assay) PMID:32814896
- pros-1 (Homeobox protein prospero homolog 1): (L4 larva Ce, in situ reporter) PMID:32814896
- unc-17 (Vesicular acetylcholine transporter unc-17): (Nematoda Life Stage, in situ reporter) PMID:26705699
- rig-6 (Contactin rig-6): (Nematoda Life Stage, in situ reporter) PMID:19341471
- ceh-2 (Homeobox protein ceh-2): (Nematoda Life Stage, immunohistochemistry) PMID:12810585; (L4 larva Ce, in situ reporter) PMID:32814896; 1 more
- ceh-89 (Homeodomain-only protein): (L4 larva Ce, expression assay) PMID:32814896
- ceh-34 (Homeobox protein ceh-34): (Nematoda Life Stage, in situ reporter) PMID:20713707; (L4 larva Ce, in situ reporter) PMID:32814896
- ceh-21 (Homeobox protein ceh-21): (L4 larva Ce, in situ reporter) PMID:32814896
- ceh-39 (Homeobox protein ceh-39): (L4 larva Ce, in situ reporter) PMID:32814896
- gar-3 (Muscarinic acetylcholine receptor gar-3): (Nematoda Life Stage, in situ reporter) PMID:15238517
- ceh-38 (Homeobox protein ceh-38;One cut domain family member): (L4 larva Ce, in situ reporter) PMID:32814896
- ceh-58 (Homeobox domain-containing protein): (L4 larva Ce, expression assay) PMID:32814896
- gon-14 (HAT C-terminal dimerization domain-containing protein): (Nematoda Life Stage, in situ reporter) PMID:15133127
- nlp-3 (Neuropeptide-Like Protein): (Nematoda Life Stage, in situ reporter) PMID:11717458; (Nematoda Life Stage, in situ reporter) PMID:30677018
- ceh-48 (One cut domain family member): (L4 larva Ce, in situ reporter) PMID:32814896
- ceh-44 (Homeobox protein cut-like ceh-44): (L4 larva Ce, expression assay) PMID:32814896
- ceh-30 (Homeobox protein ceh-30): (L4 larva Ce, in situ reporter) PMID:32814896
- ceh-74 (Homeobox domain-containing protein): (L4 larva Ce, in situ reporter) PMID:32814896
- pnc-1 (nicotinamidase): (Nematoda Life Stage, in situ reporter) PMID:24753121
- exc-7 (RRM domain-containing protein): (newly molted young adult hermaphrodite Ce, expression assay) PMID:32550450
- ceh-7 (Homeobox protein ceh-7): (L4 larva Ce, in situ reporter) PMID:32814896
- ser-7 (G-protein coupled receptors family 1 profile domain-containing protein): (Nematoda Life Stage, in situ reporter) PMID:16204223
- F41C3.8 (MARVEL domain-containing protein): (Nematoda Life Stage, in situ reporter) PMID:11997343
- glr-7 (GLutamate Receptor family (AMPA)): (Nematoda Life Stage, in situ reporter) PMID:11222641
- idpp-15 (Intrinsically disordered protein, expressed in pharynx 15;Prion-like-(Q/N-rich)-domain-bearing protein): (Nematoda Life Stage, in situ reporter) PMID:7581455
- ceh-82 (Homeobox domain-containing protein): (L4 larva Ce, in situ reporter) PMID:32814896
- ahr-1 (Aryl hydrocarbon receptor protein 1): (Nematoda Life Stage, in situ reporter) PMID:15136141
- ceh-88 (Homeobox domain-containing protein): (L4 larva Ce, in situ reporter) PMID:32814896
- glr-8 (Ionotropic glutamate receptor L-glutamate and glycine-binding domain-containing protein): (Nematoda Life Stage, in situ reporter) PMID:33378642; (Nematoda Life Stage, in situ reporter) PMID:11222641
- tbx-2 (T-box protein 2): (Nematoda Life Stage, immunohistochemistry) PMID:14750151
- ric-19 (Resistance to inhibitors of cholinesterase protein 19): (Nematoda Life Stage, in situ reporter) PMID:11029035
